GO term: 13-lipoxin reductase activity
Species: Bos taurus
Database: Gene Ontology annotations
Description: Catalysis of the reaction: 15-oxo-(5S,6R)-dihydroxy-(7E,9E,11Z,13E)-eicosatetraenoate + NADH + H+ = 15-oxo-(5S,6R)-dihydroxy-(7E,9E,11Z)-eicosatrienoate + NAD+.
Identifier: GO:0036185
Parent terms: is a oxidoreductase activity, acting on the CH-OH group of donors, NAD or NADP as acceptor
Aspect: molecular function
Evidence codes: ISS sequence or structural similarity

Genes annotated directly (1):
- PTGR1 (prostaglandin reductase 1): enables, ISS
